# fructose 6-phosphate metabolic process

Organism: Homo sapiens
Source: Harmonizome dataset GO Biological Process Annotations 2023
Set type: biological process
Association: gene-biological process associations from curated gene annotations
Measurement: association by literature curation

The chemical reactions and pathways involving fructose 6-phosphate, also known as F6P. The D-enantiomer is an important intermediate in glycolysis, gluconeogenesis, and fructose metabolism. (Gene Ontology, GO_0006002)

Genes (10):
HK1 GFPT1 GFPT2 PFKL KHSRP HK2 FBP1 HK3 PFKM PFKP

Link: http://amigo.geneontology.org/amigo/term/GO_0006002
